Transcription factor: MSGN1 (mesogenin 1)
Species: Homo sapiens
Database: ChEA3 tissue library, lymphatic
Content: genes co-expressed with the factor in samples of this tissue

Co-expressed genes (300):
RP11-1134I14.2, RP11-356M20.1, GRAMD4P2, RP11-810K23.7, HOMER2P1, CRYM, SPIB, GRAMD4P4, NIBAN3, RP11-379K17.2, RP11-578O24.2, IGHV3-41, RP11-379K17.5, LOC100421166, TRAF4, BEND4, BMPR1AP2, IL12A, SAMD7, TLX2, RP11-379K17.9, TUBB2B, CPXM1, IGLVVI-22-1, FAM81A,
OR7E22P, AL162151.3, PNMA6A, HLA-DRB9, CCDC182, WNT3, SUMO1P1, DSCR8, NAPSA, MYBL2, GEN1, SLC6A21P, GPR160, TAAR6, BCRP4, CLECL1, RP5-831C21.1, RP11-341D18.5, RP11-119H12.4, BMPR1AP1, SYK, MINDY4, CXADRP3, IGLV10-67, CD72,
CTA-714B7.4, RP11-359P18.7, RP11-30H9.1, MEX3B, NAPSB, TIMELESS, PRRT4, RP11-368J21.4, PRAMENP, H2AB1, RPL39P36, CD79B, KBTBD8, IGKV1D-12, POU2F2, IGLVI-56, IGKV1D-22, IFT57, DKKL1, LRRIQ4, TCL1A, FFAR1, TMPRSS6, DASS-397D15.4, CDCA7L,
CTD-2547E10.5, MAJIN, MTCYBP21, RP11-78F17.3, ABCA6, SMIM14, PRDM15, HSPD1P18, CLEC17A, CARD11, DHTKD1, SYCP2L, RP11-811I15.1, BTK, CTD-2547E10.3, ASH2LP1, FEV, COX7BP1, RGS12, HOXD12, IGLV3-19, KLHL6, ANP32A, DNAJA4, EPHA10,
SLBP, NSG1, HSPA7, E2F1, AK4P3, IRF4, SCAMP5, RBMY1D, RUBCNL, FCRL2, IER5, ACADM, ELL3, CCR10, LINC03043, LHFPL3, IGHV4-34, PLEKHA2, IGKV2OR2-10, POTEM, RP11-1134I14.6, CYB561A3, RCCD1, RP11-561C5.7, CNTNAP1,
RGS2, AGGF1P1, CARMIL3, TARDBPP2, LHX2, RP11-566K19.5, DRC9, RP11-404K5.1, RP11-843B15.1, PHEX, YBX2, HIVEP3, RP11-677M14.5, CYCSP10, RP11-793I11.1, SMARCB1, HSPA6, MAGEA9, RP11-216L13.21, KLHL14, IL31, AC026954.6, RPL34P17, MAGED4B, ZNF595,
LYN, KCNK9, RBM17, TSKS, FADS3, ERVV-1, AC069257.6, NUDT11, IGHV7-34-1, ALOX5, RALGPS2, KRT8P30, MIOX, OSBPL11, GM2A, DQX1, WARS1P1, IGHE, C19orf84, DTX1, POLD1, ZFYVE9P2, DGKG, TNFRSF13B, RP11-132J14.3,
TMA16, OR6S1, HDAC1, RP11-242D8.2, RP11-242D8.3, PPP1R17, CSK, DCLK2, RP11-421K23.1, B3GAT1, HNF1B, ACTRT3, AC090945.1, LL0XNC01-240C2.1, PSD2, ZNF804A, ICAM5, CLDN23, AC087350.1, FBXO41, RUVBL1, NUP210, MFHAS1, RHOH, SIT1,
PITX1, BNIP3P17, TLR9, ANKRD33B, ANXA6, TBC1D9, NPBWR2, OR4Q1P, ADM2, SNX29P1, RP11-271K11.1, IGHVII-78-1, HNRNPDL, OR13A1, CARMIL2, KCNC3, HNRNPD, AL589743.1, SUMO2P19, SP140, ZNF860, MAGEB1, FBXL14, SET, ZNF827,
MAFA, CENPVL1, RP11-141O19.1, WDR64, MTND5P1, TAL2, VANGL2, RIMS3, DSCR4, GNAZ, AC016577.1, LRRC14B, CD79A, OTUD1, IGLV11-55, MRPL45P1, HSPA1B, SH3BP5, NASP, AP000362.1, PHF21B, PLEKHG4B, EPS15L1, IQCF6, ALOXE3,
FAM197Y9, OR2H2, HSPA1A, STAT6, MTND6P21, TACC3, ZNF239, RP11-640N20.1, CD22, RRP9, AC016700.4, LRIT3, DUSP15, MCM2, GGT4P, SOX11, CTD-2331H12.5, MGAT3, U2AF2, SPINDOC, SEPTIN14P4, TCEAL5, OR1H1P, E2F5, RP11-22B23.2,
TONSL, ZWINT, LIG1, DUSP22, IFNA2, SMARCD1, KHDRBS2, GSDME, CHI3L2, CENPVL3, PKN3, SNX29P2, BNIP3P11, PTPRJ, CHL1, WASF5P, CTD-3057O21.1, BNIP3P41, IGKV2D-23, EHD3, GAR1, AGGF1P2, NAT10, PGAM1P7, GRB2
